Curated Gene Ontology annotations of one organism
Evidence codes: ISS sequence or structural similarity

host cell plasma membrane (cellular component, GO:0020002)
- SH (Small hydrophobic protein): located in, ISS

virion membrane (cellular component, GO:0055036)
- SH: located in, ISS

Organism: Mumps virus Bristol 1
